SKNSH
Homo sapiens, Harmonizome dataset CCLE Cell Line Gene Mutation Profiles

Set type: cell line
Association: gene-cell line associations by mutation of gene in cell line
Measurement: gene mutation by hybrid capture sequencing

Genes (66):
MAF, CDK17, PIK3C2G, NCAM1, VEGFC, ITPR2, MYO18B, CHD1, GRIA3, AMZ2, ALPK1, NSD2, AKAP12, ADAM28, GUCY2C, MPL, SACS, MLLT10, CEP43, NLRP3, NPR1, EPHA6, AXL, HSP90B1, NEK3,
STK31, ACACA, PRKDC, KMT2C, MECOM, PLCG1, RPS6KL1, CHEK2, ARID1A, AKAP9, CASP10, NCOA3, PGR, ADAM17, SMARCA4, PCDH15, MTMR11, CLTCL1, PDGFRA, ETV1, FLI1, MAML3, CXCL12, LRRK1, TLK1,
KAT6A, LETM2, NRAS, AXIN1, CTBP2, TRPS1, DNAH8, MAP3K14, JUND, NR1H2, NUP153, CHD9, PGGT1B, PCM1, NPM1, ILK
